Organism: Mus musculus
Source: miEAA, MNDR mature

microRNAs (11):
- mmu-miR-486a-3p
- mmu-miR-30d-5p
- mmu-miR-149-5p
- mmu-miR-486b-3p
- mmu-miR-499-5p
- mmu-miR-29c-3p
- mmu-miR-208b-3p
- mmu-miR-486a-5p
- mmu-miR-1a-3p
- mmu-miR-486b-5p
- mmu-miR-30c-5p

microRNA set: dilated cardiomyopathy
